myosin heavy chain binding
Dictyostelium discoideum, Gene Ontology annotations

Binding to a heavy chain of a myosin complex.

Identifier: GO:0032036
Parent terms: is a myosin binding
Child terms with annotated genes: myosin I heavy chain binding (4); myosin II heavy chain binding (1)
Aspect: molecular function
Evidence codes: IBA biological aspect of ancestor; IDA direct assay; IPI physical interaction

Genes annotated directly (3):
- mlcR (Regulatory myosin light chain): enables, IDA PMID:4278009; IBA
- mlcD (hypothetical protein): enables, IPI with myoD PMID:12826013
- mlcE (essential myosin light chain): enables, IDA PMID:7499275

Further genes annotated to more specific terms (5):
- abpE-1 (actin binding protein E)
- abpE-2 (actin binding protein E)
- fttB (hypothetical protein)
- proA (profilin I)
- proB (profilin II)
